# Tonsillitis

Organism: Homo sapiens
Source: Enrichr library Jensen DISEASES
Set type: genes associated with a disease
Resource: http://diseases.jensenlab.org/

Genes (18):
- CD8A (CD8 subunit alpha)
- CD79A (CD79a molecule)
- HSF4 (heat shock transcription factor 4)
- DEFB113 (defensin beta 113)
- C1GALT1C1 (C1GALT1 specific chaperone 1)
- CRP (C-reactive protein)
- STYXL2 (serine/threonine/tyrosine interacting like 2)
- MYOM2 (myomesin 2)
- DEFB1 (defensin beta 1)
- CD4 (CD4 molecule)
- DUSP29 (dual specificity phosphatase 29)
- DNPEP (aspartyl aminopeptidase)
- JCHAIN (joining chain of multimeric IgA and IgM)
- PDZD11 (PDZ domain containing 11)
- CD19 (CD19 molecule)
- CD40LG (CD40 ligand)
- P3H2 (prolyl 3-hydroxylase 2)
- KSR1 (kinase suppressor of ras 1)
